GSX1 (GS homeobox 1)
Homo sapiens, ChEA3 tissue library, lung

Content: genes co-expressed with the factor in samples of this tissue

Co-expressed genes (300):
VN1R36P RP11-288D15.1 OR8K4P RPSAP34 MIOXP1 RP11-613E4.5 P2RY10BP TUBB4BP5 RP11-380I10.3 ZNF114P1 RP11-390F10.3 TRIM60P15 FAM90A18 FAM90A19 RP11-326A19.2 OR2AP1 ZNF646P1 WBP1LP11 ARL2BPP8 FABP3P2 CTD-2533G20.1 FTLP13 CH507-254M2.5 PCNPP2 RP11-684B2.5
B3GALNT2P1 IQCF4P OR10G4 RP11-529A4.15 OR2T12 RP11-192B18.1 RPL9P15 OR4L1 C16orf78 C1QBPP1 KRT125P AP000403.3 MARVELD2 ABCD1P2 RP5-998G20.1 HIRAP1 GLUD1P9 OR6C1 MTND1P24 C1QL1P1 RP11-344N17.11 RP11-179G8.1 OR51L1 RP11-399F4.1 RP11-282M24.1
KRTAP25-1 OR8K5 AC136352.1 RP11-768G3.1 NDUFS5P4 RP11-16P20.2 CT47B1 MAPRE1P3 SAGE3P KRTAP8-3P BPIFB6 PIGPP4 ABHD17AP9 OR7E160P RP11-168P6.2 PDHA2 RP11-182E14.1 RP11-560G2.2 UQCRC2P1 CST9 GUCY2F RP4-591B8.3 RP11-59D5__B.3 RP11-325M4.2 NXPE2P1
FTHL17 CKS1BP5 RP11-501H19.2 RP11-955H22.4 RP11-959I15.1 OR2T6 OR6C3 KLK15 MTND1P28 LYPLA1P1 LIPT1P1 RP11-88L20.1 RP11-366M4.19 RP11-534I8.1 SSX8P RP13-539F13.2 RP11-402P6.2 SLC20A1P3 AC005255.6 RPSAP68 RP11-534P19.1 USP17L27 USP17L28 USP17L29 USP17L30
OR5BM1P OR5T3 C11orf40 RAD54L2 FMO10P GFRA4 MAPK6P4 RP11-344N17.9 PCBP2P3 AC090954.5 BTF3P14 HSD3BP2 LONRF2P2 PCNAP1 RP11-342M1.6 RP11-468N14.5 RPL32P35 CTD-2613O8.1 MTND3P13 SNX18P4 MARK2P13 DNAJB8 FATE1 FAM8A6P SNX18P5
CICP13 RP4-669B10.6 OR4K15 SLC22A12 OR11H2 KCTD9P6 USP17L4 RP3-431A14.4 OR6B3 THEMIS3P RP11-382M14.1 RP11-536C10.21 FAM24A ABCB10P3 AC079112.1 MRPS15P1 DUX4L34 TMEM174 VN2R3P MED15P8 REXO1L3P RP13-146A14.1 DUX4L33 RP11-126O22.9 IFNA16
MAGEE2 OPN1MW3 RP11-1042B17.2 OR4C15 RP11-309P22.1 AVPR1B PRR35 PPIAP17 AC018880.1 FNDC7 RP11-104H15.12 RP11-626K17.5 SLC34A1 KYNUP2 OR4F7P RP11-314A15.3 OR3D1P FOLH1B OR2F2 HNRNPA1P9 ZNF479 USP17L24 USP17L25 USP17L26 CH17-184J24.1
CTC-499B15.1 OR13A1 MROH4P PRAMEF15 PSKH2 GOLGA8EP VN1R13P POU5F1P2 GAS2L1P1 AC106883.1 ACTL9 OR2AG1 OR10G6 CROCCP1 AC018892.9 TPM3P3 IRX1P1 DEFB132 RP11-365D23.4 SPATA31F2P DSPP RPL35P6 RP11-433P17.1 MTND4P27 OR5H1
PATE1 RP11-545E8.1 CEACAMP1 RP11-101E19.8 OR8C1P AC092638.1 GARIN3 OR14C36 TRIM64DP OR52N3P RP11-589N15.1 SYT14 PRAMEF34P RP11-667M19.5 ZNF100 RNF152P1 OR5BN2P CPNE6 FAM166AP6 CTD-2014B16.1 FEM1AP2 ERCC4 MTCYBP12 RP11-445P17.5 POM121L3P
RP11-372K20.1 NAMPTP2 ITIH6 SPRR2B VWA8P1 NUTF2P7 RPL5P27 RPL19P18 KRT8P26 EI24P3 BRS3 OR5B3 RP11-380D15.2 OR8V1P RP13-147D17.1 PRLHR RPGRIP1 OR4A4P AQP12B ZNF541 SBF1P1 SPATA31A6 CDRT15P5 C1DP3 GUCY2GP
SUPT20HL2 OTOG MTND1P26 RP11-746P2.6 RP11-93O17.2 WIZP1 AC073072.6 PRAMEF22 TCEAL4P1 RP11-474L11.3 RP11-696L21.2 OR51I2 OR5K3 KRT18P54 PCDHB1 OR5B19P NEUROD1 TMPRSS11GP ZNHIT1 MTND5P35 OR4C45 XXBAC-BPG111L9.8 PSG3 RP11-648M2.1 TMEM89
PGAM1P13 MTND1P34 WNT3 RP11-583F24.4 RP11-354K4.1 NATP KIAA1210 OR8A2P RP11-409O11.3 SPO11 USP49 RP5-967N21.2 FKBP4P1 OR4G4P TBC1D3P6 DUX4L28 RAD51C RPS6P23 RP11-113I24.1 RPL23AP27 GRAMD4P8 PAX5 GRIN2A TNPO1P3 FGF8
